GO0040036 regulation of fibroblast growth factor receptor signaling pathway
Rattus norvegicus, miEAA, miRWalk GO mature

microRNAs (1):
rno-miR-494-3p
